Transcription factor: AT1G49560 (part 2 of 3)
Species: Arabidopsis thaliana
Database: AGRIS AtRegNet

DAP-seq targets, PMID 27203113, continued:
AT1G30290, AT1G45120, AT3G62950, AT2G22610, GSTU4, ABCI17, AT3G03610, AT1G67460, AT3G10195, AT3G01572, AT5G41330, AT1G72820, AT1G22750, AT4G08360, PTAC17, AT1G61890, AT5G49210, AT1G77910, AT4G19900, AT1G19210, AT1G24792, AT4G03965, AT5G36226, TES, bZIP6,
AT3G28830, DMS11, AT5G39020, AT3G23080, AT3G49400, AT2G39130, DELTA-OAT, AT1G48730, AT2G39170, AT5G19970, AT3G60200, AT3G43670, AT3G56540, AT4G00200, AT1G05960, AT4G37180, AT3G01300, AT4G02660, AT3G25485, CPK17, ATAUX2-11, AT5G27770, ETFQO, AT5G22070, UBP9,
TBL16, AT1G64235, AT5G51270, AT5G34854, AT4G09584, AT1G54310, TOPP2, AT4G32820, AT5G47970, AT2G40130, TPPB, KUP5, AT4G12423, AT1G26410, AT5G64010, AT2G46490, AT5G52800, AT1G28260, RHS8, BCA6, AT1G53860, GSR2, AT5G19900, AT5G54375, BRI1,
AT1G17744, AT2G39960, ARAC9, AT4G31985, AT5G46730, AT5G28050, ERD4, AT1G18660, AT4G03600, CYP59, AT4G29990, LDL3, ACO3, AGD5, AT3G18560, AT5G04320, AT3G51070, EMS1, AT3G44935, AT1G36010, AT2G24020, AT5G08520, AT4G07583, AT3G46770, PTR2,
AT3G33103, AT1G27210, TCL1, AT3G07450, AT3G21215, ADK2, AT3G57780, PSAT, ZIP11, IQD30, SULTR1;3, AT5G38750, AT4G02480, AT1G17430, AT5G08720, AT1G32950, AT5G22080, PUB15, AT1G04890, AT4G06646, AT1G45231, AT3G57680, AT3G23390, AT5G15980, KAN2,
AT1G11410, MDP40, AT3G52345, AT1G69340, YSL8, AT5G64450, AT4G37130, AT1G30800, OFP4, AT5G20440, AT5G33415, AT5G44680, AT4G37445, AT1G11270, AT1G49990, AT3G21290, AT2G34380, AGC2-1, AT5G57100, AT2G22050, AT3G51990, PSAN, AT3G54470, AT2G32580, AT3G53840,
AT1G21220, AT3G53980, AT5G24650, AT5G43560, ATTPS6, CCR4, AT4G28770, ABCB18, AT2G13510, AT1G78840, AT3G14800, AT1G12805, PPa1, AT2G12407, UBQ3, AT5G59050, AT3G09490, AT1G52780, AT1G57690, ABF3, AT1G18550, AT5G10460, AT5G18610, AT2G41820, AT1G11060,
AT3G20380, AT3G23370, AT5G58005, AT3G44710, AT4G30100, TAT7, AT4G35320, AT1G09150, MES12, PRA1.E, EPF2, AT5G59700, YDA, AT2G14420, AT4G12530, AT5G35603, AT2G42670, AT4G33140, AT3G53775, AT3G06150, AARE, TTA2, CYP735A2, AT4G01590, GLDP1,
AT5G57510, AT3G02500, ABCG17, AT5G52650, HEXO3, CYP705A18, AT5G34780, AT5G38390, AT1G38380, TRP1, AT5G40030, AT5G04980, PRE1, PUB17, AT1G34480, AT3G29130, AT1G66890, HD2B, AT1G27695, DREB19, AT1G29810, PUT4, RING, CRR42, AT5G27860,
AT1G42250, GGP1, AT5G51630, AT5G56900, FRL2, NIP4;1, AT5G01740, AT3G01060, AT2G36670, AT5G31536, MEI1, GRF9, AT1G75170, AT1G14460, AT3G56760, AT1G19690, AT1G76920, FAF3, AT3G05155, AT3G13403, EMB3144, AT5G36190, SIP2, AT1G12000, AT1G29700,
AT2G20480, SCPL43, RLP14, PME61, TSO1, CB5-A, AT1G33050, AT2G02148, AT4G16892, AT5G10630, AT1G67035, CLE16, CLASP, AT2G20010, AT5G58530, FBA8, MTM2, AT3G04160, ATL5, PUM16, CCR2, AT1G36185, SMAP1, AT5G57830, MEF20,
MAPKKK18, AT1G25370, URH2, KCS7, AT1G43150, MYB48, AT5G14770, AT1G61640, AT3G43990, AT5G37490, EMB2768, AT3G23255, CPK29, AT4G28430, SYP121, AT5G54010, QWRF6, RAPTOR1, AT1G58248, GSTU26, AT5G14210, AT5G66440, TPS3, MKK7, AT3G49307,
AT5G56880, NPC4, AT5G47620, AT1G48840, RBP47A, AT3G50022, NHX3, BAM1, AT4G08695, DML2, AT2G41250, AT1G13310, SDR1, TOPP6, AT4G17850, EMB3114, UVH1, ATCSLC08, AT4G11160, AT3G42660, AT5G64160, UBQ7, AGL79, AT1G53210, AT3G08960,
SOBIR1, MIR169f, AT1G69950, AT1G67880, NET3A, RABG3A, AIB, RTM3, GLYR2, CYP71B37, AT5G48310, DR4, AT5G10770, AT2G27610, AT1G60770, AT1G63810, ZIP8, AT1G51770, AT5G44980, RLK, UBC37, AT4G00165, AT1G58643, AT4G25585, AT3G58090,
AT5G20880, LHCA1, PAO1, AT3G23900, WRKY18, AT2G01440, SNF7.2, AT2G33260, CYP705A2, FUS5, AT4G27290, SHW1, AT5G54210, AT1G71090, PRK3, AT5G59190, CP12-3, AT3G57060, AT2G38090, ARAC5, RABH1c, AT5G46105, UXS5, AT4G01505, AT3G63095,
bZIP44, SNF4, HKT1, AGY1, AT5G63195, AT4G11800, AT3G43432, AFR, AT1G74330, AT1G77750, ASA1, STH, AT2G41570, AT4G10950, CDPK2, UND, AT3G57010, AT3G30733, AT2G46420, AT4G00585, PEN1, MYR2, PGL1, AT2G19710, HDR,
AT2G27480, AT5G45240, AT1G26330, AT1G51130, AGO9, AT2G41780, AT2G20270, NHL3, AT1G63870, AT5G40530, AT5G32900, AT4G39630, ABCG11, AT5G06670, AT1G16870, AT4G14740, HAT22, XIA, GHR1, ARF6, AT1G51340, AT4G19110, ACA11, RH1, AT2G23230,
AT5G11880, AT5G28710, TPS14, AT5G39380, ARR4, AT1G68735, AT2G01870, AT2G34620, AT2G05220, FBH4, ACR3, NRPE7, PAKRP1, EMB2777, AT3G13700, AT2G27385, AT1G03650, AT3G07470, AT1G11608, AT1G50080, AT4G09745, AT1G30300, ABCC3, EMB3103, AT1G19200,
AT1G77620, AT4G07786, AT5G02230, AT2G36470, PELPK2, AT3G09340, AT4G26820, UBC35, AT5G08010, AT5G66250, SPP, CPK27, AT1G22290, CYCD6;1, AT1G69485, AT4G38030, AT1G25390, AT3G21410, AT4G05500, DOX1, AT2G24140, MC4, AT5G53360, AT5G03030, ARF17,
AT5G47435, AT1G26420, MSH3, AT5G01290, LOG2, CR88, AT3G45910, AT1G16820, AT5G06490, AT2G44060, AT1G43030, AT1G04770, AT4G06595, NAC086, AT5G63370, AT4G27090, AT3G55605, SPL7, AT1G29041, AT5G09770, XRN3, TFIIB, AT2G15710, ETP2, AT2G32060,
AT1G68410, AT3G06330, AT2G39782, NF-YA2, RPS6, MIR396a, MIR172a, AT3G17100, AT4G27980, AT3G25970, AT2G20330, AT3G23040, AT5G41860, AT5G04050, AT5G18090, GA2OX4, NOI, HRS1, AT5G25475, AT2G39590, AT4G21880, AT5G61360, AT2G30020, AT5G09840, AMP1,
COR413IM1, FMN/FHY, AT3G09180, AT5G19630, AT1G04030, AT4G20790, AT3G28315, AT4G29850, SIP1;2, AT5G44568, LYM3, AT3G29520, G6PD4, HEN2, AT1G12310, AT1G15200, AT1G43270, RGLG2, NUDT9, ABCC13, AT2G34540, PIP3, AT3G17365, AT4G27880, AT2G06562,
AT1G32610, AT5G01390, CML23, RHS19, ATG3, EXPB1, AT1G61650, CARA, CAX7, AT2G38646, RPN1B, CYP704A2, AT5G54970, AT1G61900, AT2G18810, AT3G62010, AT4G06529, AT5G54630, AT1G74870, AT1G06100, AT5G43535, AIR3, AT4G17440, AT3G52390, AT3G49340,
AT5G50930, AT1G69760, EME1B, AT5G56325, AT4G32272, AT1G62660, QUA3, AT4G01340, AT5G25200, AT2G01820, AT1G10980, AT1G76640, TIFY7, AT5G51730, AT5G20310, SPD1, AT1G11020, MT3, TK1a, PAP19, AT1G02990, AT2G05753, AUG2, AT3G53065, ULP1D,
AT1G70430, AT1G66910, AT5G45440, BEH4, AT5G44380, AT2G23060, AT1G69572, AT4G21630, ALC, AT3G01472, RR14, AT3G14172, KCO2, AT1G67250, SIP3, BGLU16, AT1G24485, AT1G48090, AT3G26510, AT2G19160, TPPH, AT4G17620, SOL1, AT4G30240, AT3G29578,
PKS4, AT5G11930, AT2G15260, TTA1, AT4G16330, ULI3, AT4G22980, ACO1, ARPN, AT5G53030, AT4G27250, AT2G17556, DRP3B, AT5G49950, AT5G36230, AT4G32800, AT1G04425, CYP705A5, AT4G26620, AT1G53635, AT3G49725, Phox2, AT4G13600, ARI6, CESA2,
AT3G53550, UBC31, AT5G46890, EMB2247, FAH2, NADP-ME3, ABCB26, AT1G20795, AT4G26230, AT4G08960, ABCG39, AT3G13150, AT3G53100, ISPD, AT1G48422, LOV1, AT1G12810, SMO2-2, AT3G42182, GolS2, AT2G25605, AT1G42530, AT4G05581, EDA4, AT2G38010,
AT3G19780, EDA16, AT1G62250, AT5G43950, DGL, AT5G03440, AT5G15570, AT3G09570, AT1G18265, AT1G34300, LSF2, AT3G58910, NAP1;2, AT2G23880, AT3G45660, AT4G06688, AT1G78480, CRK20, AT5G59610, AT1G09400, ARA-2, GALS1, AT5G09910, AT5G14370, AT3G29792,
TRX z, AT2G33320, AT1G05170, AT1G46120, AT5G61970, AP4.3A, TLP11, EXO70D1, FAF1, PEPC1, CYC3B, AT4G06597, AT3G43930, PRXQ, AT4G07713, AT3G24860, DAR5, AT1G36595, MEE23, AT2G18245, CBP20, J8, TADA, AT5G21125, AT1G48610,
AT5G38580, MAX2, AT2G17490, AT5G45990, AT5G46510, AT2G33960, AT4G06596, AT1G21528, OPT2, WNK3, AT1G73490, CID10, AT4G03010, AT5G65340, APY2, AT3G49900, AT4G30250, AT2G19260, FRS3, AT2G41060, AOC1, AT5G27345, CYP705A3, AT3G13880, AT1G16790,
CNGC9, LCR41, AT4G18440, AT3G62260, ARF1A1C, PSAD-2, STIPL1, AT1G24330, CCB3, AT1G72130, AT5G32950, AT1G73950, AT1G74730, ABC4, AT3G07273, SHM7, AT5G04090, RCI3, AT4G16563, AUF1, AT1G77138, AT4G30490, NUDT10, YSL2, NRT1.8,
AT3G60490, AT2G20725, MYB64, HSFB4, AT1G12938, AT2G25565, AT2G25690, AT2G11640, ATG13, PTP1, MIOX1, AT4G33290, AT1G11220, AT4G32350, AT3G50620, AT3G58110, AT1G21738, AT3G55870, AT4G18570, AT5G01170, MAPKKK21, AT2G37050, AT5G20885, AT3G03140, CCT,
GSTU10, AT4G00955, GC5, AT5G08391, AT2G05690, AT1G67890, ZKT, AT2G07630, AT5G57345, AT3G20980, AT3G30843, PP2-A14, AT3G21620, AT2G14430, AT1G36770, AT2G17064, AT3G45410, HCAR, ABCG23, HST, AT5G18750, LBD40, AT3G52250, EGL3, AT3G44755,
AT1G29710, AT5G47740, APT3, AT2G44010, SDH7, AT2G19290, AT2G38970, AT5G04045, AT4G26190, AT3G44035, AT5G29591, RBP31, AT1G60340, AT4G22610, AT5G25530, AtIPCS3, VAP27-1, AT1G04090, AT5G65470, UPL5, AT1G75530, AT2G05610, AT5G53310, ORP2A, LINC3,
AT4G38650, AT5G49120, AT1G21740, TBL3, AT4G10150, AT5G48800, AT4G09790, AT1G27330, AT4G15075, MIOX4, GGH3, MIR842, PLDALPHA1, AT1G43320, AT1G32860, AT2G13500, GATA15, AT1G67580, ACT2, AT1G50570, AT1G73920, RPA2, AT3G20280, AT3G45200, CYP51G2,
AT2G28720, NAC014, AT4G12065, AT4G08872, AT5G33715, ATMYC1, AT5G45530, ERD5, GUT2, ROXY2, IMS1, AT3G04250, AT4G38070, TPS11, AT4G29590, AT4G12590, AT5G54910, AT4G35750, AT1G22160, AT3G43310, AT1G06990, GSTU22, AT2G46662, AUR1, SUC2,
AT2G40860, AT3G10970, AT4G29035, AT1G24360, AT4G15830, OPT1, AT5G43820, OPT7, AT3G61962, AT3G06680, AT1G24510, AT1G08760, AT3G58000, AT3G11070, AT5G42150, AT5G18250, AT1G74680, LPLAT2, AT3G62430, TPX2, SPHK1, AT5G18310, PRPL28, Nek7, AT2G34190,
AT4G01270, AT5G37090, STY8, AT5G40310, OSM34, AT1G22190, COX19-1, CXE5, AT4G37230, AT4G08406, AT3G57540, AtMT4b, AT3G05675, CID6, AT5G60750, AT4G04460, AT4G31890, EMB976, AT5G52580, CDSP32, BZIP49, AT1G16500, AT3G03790, AT5G36930, AT3G04850,
AT1G65481, AT2G34730, APX2, AT1G17930, AT5G24080, AT1G72855, AT1G43770, RTFL4, RLP44, UCL1, AT5G01090, AT2G02550, AT1G13920, AT1G15330, AT1G48590, AT5G35540, LCR42, AT3G49480, AT1G48870, AT5G10410, AT5G60430, AT5G40810, AT1G41893, PMAT1, ERF-1,
AT3G44510, EXGT-A3, AT5G46170, HWS, AT3G60260, AT1G80470, PAP1, AT1G43387, CID4, ZAT7, AT5G62580, AT3G53220, AT4G29905, AT2G05920, PIN1AT, AT5G18730, AT3G19120, AT4G29420, AT4G07932, PDIL2-3, AT4G04655, TET8, AT2G25040, AT2G16420, AT5G55510,
AT1G78990, AT4G15953, AT2G01070, AT1G62950, MGP, AT4G31630, SPL14, AT2G10256, FTSH1, CPK16, AT1G31130, TOP3A, WRKY58, MYB115, AT3G21352, AT3G46850, AT4G26180, GAE1, AT4G23840, VGD1, SEC8, AT4G11405, AT4G31570, AT4G29260, AT3G24465,
SPPA, BGLU15, VEL2, AT1G71000, AT3G01380, AT2G08986, AT3G01142, PNM1, AT2G13990, NAC3, AT1G48570, AT4G19800, AT3G28940, AT3G29150, GSNAP, AT4G20920, AT3G44080, AT1G55680, GAS41, ZW2, AT5G40920, AT1G72110, emb2746, AT2G15860, BXL2,
AT1G35537, AT3G59440, MLH1, MYB12, AT4G19112, AT5G50130, AT5G15950, AT4G12240, AT5G63070, AT4G30130, MSH7, AGD1, AT3G43420, ARPC3, AT3G01710, VTC5, AT3G11745, AT5G43680, AT5G63941, STK, ORP1D, APM1, CDC48B, CPK14, AT2G37975,
AT3G09050, AT2G12780, AT1G30750, AT4G08351, EDS1, AT1G50760, LCR84, AT5G48550, AGF2, DET3, AT3G25719, TRH1, AT1G45403, APT5, AT4G27050, AT4G37700, AT3G16851, GDH1, AT3G02250, AT4G05380, AT2G28990, SCD1, HBP5, MIR162a, AT1G66630,
AT2G06830, AT3G06770, AT3G60370, AT5G11730, AT5G66600, AT2G40270, AT2G15870, AT3G59350, CML11, AT3G30415, PUP19, WOX8, AT1G20800, AT5G06890, AT3G27150, AT2G07540, AT1G43120, AT5G61820, AT5G03100, AT4G26005, CNGC6, DGK4, AT5G16870, CAM4, HGO,
MLP165, NAPRT2, AT1G01910, AT2G10210, AT4G20290, AT4G31150, AT1G32910, AT5G23830, AT5G65750, WRKY20, SYP72, AT3G48210, AT5G44220, AT3G49630, AT1G14590, AT2G40680, AT1G61690, CYP707A3, RBL1, AT3G50590, ABCG21, PIN1, AT3G03570, AT2G22590, UPL6,
ZYP1b, AT3G27325, PROPEP2, AT1G36630, SUV2, AT5G39030, GRXC2, ITPK4, AT5G23340, AT2G43720, WRKY48, AT5G26990, AT3G42717, AT2G16005, AT5G53230, RLP55, AT2G24330, AT1G76110, CNGC12, AT2G10760, AT1G79640, PDE331, AT1G22040, AT5G40670, AT5G56800,
AT5G61570, ARF11, AT3G32043, AT1G34042, TRB2, AT1G61370, AT5G65440, AT3G61111, HVA22C, AT2G24513, PMAT2, RLK902, AT5G40140, AT3G59620, JAG, AT4G25320, ADF4, AT3G09550, AT5G49680, AT5G45720, AGD11, AT3G51510, AT2G24290, AT1G29310, AT2G14550,
RABG3c, GPAT6, G3Pp1, DGK7, AT4G20350, AT3G15640, MYB23, ALF4, AT2G22100, AT3G46950, CIPK26, VPS26B, BGLU46, AT5G45490, AT1G59740, AT4G31110, AT2G15010, ABCC12, AT1G72480, LRB1, AT1G51970, AT4G33710, ABI1, AT3G01160, AT1G55265,
AT4G33830, SERAT2;1, PLL3, AT4G37880, AT2G46670, AT1G45545, AT1G68340, AT5G33432, AT1G27700, AT3G43870, DEG15, AT5G51770, AT5G04020, AT3G26616, AT1G20910, AT5G67150, SUVH1, PRORP1, AT3G27330, STS, AT1G12450, AT3G16560, AT5G49015, EXO84B, HB6,
AT5G47380, CYP94B1, AT1G48080, AT5G05100, AT2G32040, TET9, AIL5, TBL26, DGAT2, AT4G16745, AT1G05562, AT1G06923, AT5G56390, AT1G18910, EXO70A2, AT1G34220, AT5G12100, AT2G20590, AT1G77290, AT3G43575, AT1G27850, AT1G21140, ATCS, Mfl1, AT1G30515,
NRPB8A, AT1G63010, TAFII59, SBP1, GRF1, AT5G55520, AT3G28190, AT3G23470, AT1G68330, AT5G27771, AT3G04184, AT4G32175, NRT1.1, AT2G48030, AT2G42900, AT1G26400, LPPepsilon1, PAT2, AT2G26100, NEK2, AT1G21010, AT1G17495, AT3G50130, AT3G22160, AT5G59540,
AT1G07120, NAC2, AT1G02813, AT1G51440, AT4G39590, AT1G71015, AT2G32645, SPS2F, MIOX5, FPF1, AT4G12780, SPL1, SETH6, PUM8, WAKL4, TBL6, BST1, AT3G58900, TET5, XND1, AT5G44720, MIR399b, AT2G13130, AT3G31980, AT1G13630,
AT2G25770, AT2G18100, AT4G18670, ATL8, ABCI21, KCS1, AT2G11010, AT5G35740, CYT1, TBL15, AT3G21480, ABCB3, BIL4, PME1, UVR8, AT5G11610, AT2G01920, AT3G19910, AT5G53680, AT2G07530, IAA19, AT1G66070, AT4G11400, AT2G30032, SYN3,
CRT1a, AT2G04845, EBS, AT1G30860, TIL2, RBL5, AT5G39890, SPR1, AT1G46552, AT2G17320, PRL, AT3G51632, AT5G64501, PLC1, AT5G35802, OTS2, NRPD1A, E13L3, BPS3, AT1G20740, ELP, AT5G41620, RNR2B, LpxD2, AT3G30213,
AT3G57810, OXS2, AT5G27220, AT5G41510, AHA10, AT1G65230, AT5G56920, ASN3, XLG2, AT5G65760, AT5G18340, TMM, ATG18B, AT4G08101, MEE65, AT1G70505, AT5G38380, ENODL10, AT4G29750, AGL80, AT5G13310, AT5G12940, AT4G36390, AT3G28923, AT3G62422,
PPX1, RABA2c, AT2G10590, AT2G02590, SULA, ACA10, AT1G32970, AT5G41810, AT1G69280, AT1G18335, SULTR4;1, AT3G22980, KCS3, AT5G66550, RPN8A, AT3G02320, MSBP1, AT1G60480, AT4G04405, eIF6B, AT1G30920, AT1G20110, TIP, NDPK2, AT4G37850,
APG5, AT3G13030, AT3G06210, ATBET12, AT1G14640, WIH2, AT1G53290, AT5G17000, AT5G37270, AT2G07290, SNRK2.3, CSA1, UPL2, RCK, AT1G80890, AT5G65820, AT4G09840, AT1G54530, AT3G15090, AT3G30320, PIP1;5, BGLU28, AT4G33100, AT3G02740, CHLI1,
ABCG33, SYN4, AT5G23840, AT4G00905, AT5G34865, BAC2, AT3G28450, AT5G03580, AT3G01360, AT5G41250, CPR5, AT4G06601, AT1G43630, AT3G49890, AT3G31005, AT3G14595, AT1G03350, LOX5, AT4G14403, CRF10, AT1G19430, AT5G50423, AT2G10175, AT5G57035, TGG2,
IRX15-L, AT3G18840, AT2G04460, BAT1, LAZ5, AT2G10589, AT3G27550, AT5G45560, MBD10, AT1G17160, UGT87A2, DWA1, AT2G33550, AT5G29629, NLA, ADT1, CCS52A2, AT2G40925, AT5G64685, ASL9, SMAP2, UBP2, PUB9, AT4G02580, AT5G54480,
AT2G29360, AT5G37030, KCS12, AT4G05592, AT5G41380, PTAC3, AT1G76600, BRL2, AT5G47130, SEC5A, TGA3, AT2G31670, AT3G62350, AtMYB103, AT1G72700, AT1G48040, CID7, APK4, AT2G04066, AT5G40645, AT1G19600, AT3G20640, AT1G61990, AT3G58140, AT5G24340,
AT5G34431, EMB3142, AT4G07733, AT3G16610, AT4G13580, AT1G69910, AT4G27610, AT4G38280, AT5G28469, CVL1, AT4G31440, AT2G31490, EXLB1, AT3G55750, AT5G12950, AT3G30712, WAVE2, EMB3119, AT4G02450, AT3G04590, AT5G23390, NET2B, AT1G19660, AT2G44120, AT4G28703,
CYS1, ATSAC1, AT4G20860, AT1G34750, BMY3, PRN, ABIL1, AT3G07720, AT2G10240, MIR172d, AT5G12010, NDPK3, VMA10, AT3G25200, J3, AT5G38710, AT2G07811, SAUR68, AT5G19500, AT5G25102, EMB1444, PYRB, AT3G27680, AT2G24250, AT5G65274,
AT3G15980, AT4G06584, AT1G54920, AT2G28330, AT3G47940, AT4G01455, AT4G36791, WRKY9, RPT1A, LPP3, HAP8, MEE53, AT4G33490, AT2G25320, TRXF2, AT4G28890, AT5G44410, AT3G20490, EDM2, AT1G68680, AT1G04000, TOC132, NPG1, BGLU41, RR2,
AT5G54165, AT5G36228, AT1G68240, SR1, AT5G37080, AT5G25310, AT1G07728, LOH2, FQR1, AT3G29205, PGR5-LIKE A, AT2G39805, CYP714A2, AT1G63350, AT3G53470, AT4G36180, SAM-2, AT1G07710, PLC5, AT4G33500, SFH3, AT3G11310, AT4G09300, EMB3129, AT4G11700,
IKU2, CRK3, AT1G47640, AT2G06170, AT3G62110, AT4G13615, LHY, TIN1, TPK2, AT4G37560, GulLO6, AT2G44420, AT2G35260, AT4G31760, AT3G47120, AT5G52882, UBP15, AT5G63200, PCN, AT5G38820, AT1G12500, AT5G18160, AT3G51410, EMB3012, AT3G46860,
MEE13, AT3G21540, AT4G13820, AT2G42340, EDA25, OLEO2, AT1G67650, PHO1, CXIP2, EIF2 ALPHA, AT4G10060, AT4G02840, RHA3B, PUP15, AT3G24780, MIR167a, AT1G66260, ABCG30, TPPI, AT3G59300, AT4G18150, RGLG1, AT4G39050, AT4G03030, SMC6A,
AT2G13272, AT2G21250, AT3G15410, UGT88A1, AT3G56220, AT1G52870, ASIL2, AT1G51730, AT1G05520, AT4G39830, UBC23, AT4G28405, GolS3, AT4G06557, AT1G20990, AT5G40700, AT2G28620, AT3G19300, AT5G03330, LACS8, AT2G09795, EMB3101, AT3G21910, AT1G02540, AtATG18a,
AT3G29152, AT3G30411, AT3G59160, AT1G48660, UK/UPRT1, AT3G30737, LECRKA4.2, AT5G35926, DiT2.2, AT3G29755, AT1G16560, THI2.1, COI1, AT4G35870, AT5G27990, NDA2, AT2G23370, AT1G78720, RBCS3B, LCR29, TOC75-III, AT5G36905, AT4G10680, AT4G23030, AT1G32730,
MLS, TCP12, AT3G24680, MLO12, EMF2, FT1, BTS, AT4G34420, AT3G42920, AT2G17140, AT5G56850, RLT2, RWA3, AT5G11770, AT4G13400, AT2G21550, MT2B, AT1G36220, EDR2, AT2G40400, AT5G21222, AT2G43560, NPY5, AT5G62840, HVA22K,
SFR2, AT4G08520, AT4G25770, CHX18, AT5G64220, MAKR5, AT4G03364, CAF2, AGL86, EXO70H5, AT5G14890, AT4G06632, AT1G53100, AT1G48120, AT3G28200, AT5G63520, FRS10, AT4G28550, AT5G53240, AT3G23300, AT3G01350, AT1G68920, AT2G20760, AT3G20930, AT5G20610,
AT4G33145, AT5G24790, PFA-DSP1, AT5G13030, AT4G20480, AT1G60680, BPA1, AT3G13980, AT3G21100, AT1G63490, AT1G20770, BOU, AT1G43997, AT5G08060, AT2G28671, RAT5, CPK30, FUR1, RPA1A, AT1G56345, SADHU1-2, AT1G79060, HTB9, AT1G80020, AT1G28020,
EMB3141, AT2G35155, AT5G44390, AT1G34570, MEE3, AT3G07810, AT1G66450, AT3G10780, GDH2, RLK1, AT3G24093, AT5G32060, AT5G04120, AT1G78170, AT1G15060, AT5G54890, MAN1, MAPKKK19, SKIP16, AT5G45740, KPL, CCC1, MIR156g, AT1G19170, AT4G01330,
MVD1, AT3G33055, IDD12, AT5G18320, CYP76C1, AT5G26692, AT4G21500, HBP1, CML30, IQD28, HAM4, AT4G00755, AT1G21060, AT3G25210, AT5G26250, LOX1, AT2G18465, AT1G10690, AT5G28850, AT3G10310, AT2G24510, SEC14, AT4G28811, AT1G60075, AT3G49970,
AT3G51075, PHO1;H1, BLH2, AT2G05647, NUDX26, AT1G48390, TRFL7, AT4G07940, AT1G71730, GATL10, AT1G32375, HMT3, TBL24, AT4G14320, AT3G11470, SOS3, AT1G20460, PDLP3, CUL2, AT2G18910, AT4G10370, GolS6, AT5G25590, AT3G42174, MSL10,
CRK12, AT5G01670, AT4G01210, AT4G33780, GPAT2, AGL90, AT1G56210, MOL1, AT4G01170, ELF5A-1, AT5G09443, AT3G60610, AT5G46595, GCN2, AT2G01913, AT1G78800, AT3G27880, AT4G13760, AT5G29577, NUDT8, PFA-DSP4, AT4G17790, AT1G61415, AT1G29179, AT2G12670,
AT5G43140, TRM26, AT1G02650, AT1G55475, AT3G05770, AT1G42400, AT1G33900, CNGC1, AT3G01313, AT1G11160, AT2G01260, AT5G67200, AT3G44330, AT3G59580, AT1G30200, AT3G06180, AT3G28420, PAP2, AT1G20600, AT1G80510, AT1G45234, AT2G17150, AT4G21890, AT4G09370, ACR6,
AT1G79130, AT3G18930, TPC1, VAT1, AT5G47430, AT4G02120, AT1G76450, AT5G25070, AT5G48700, AT4G19410, scpl26, WRKY27, LPAT4, MAP65-1, YUC1, AT3G25470, AT5G52080, AT2G20460, AT1G03010, AT1G52696, SDP1-LIKE, AT1G36105, CIPK3, AT1G74910, AT2G29970,
RPS5A, bZIP5, AT4G19880, AT5G54300, AT4G09760, AT2G29710, RPAC43, ABCC2, AT2G31271, TPL, AT3G28440, AT1G67620, AT3G15470, AT5G08310, AT1G18420, AT3G12320, AT5G62900, SGT, KNU, CYP71B7, ALB4, pBRP2, AT5G06940, AT4G19520, AT4G32920,
AT3G10430, TPR2, AT4G27700, AT5G49900, AT1G63960, CASP2, MIR778, AT1G61310, AT4G04525, AT3G11880, TRM21, AT1G60230, AT2G19870, AT4G32680, CUC3, CEF, AT3G13600, AT5G62065, AT2G40460, AT4G03811, PERK10, ROPGEF8, AT4G30940, NET1B, AT5G66820,
PCME, CYP712A2, AT2G38365, ALDH3H1, ALMT12, AT3G08680, AT2G31460, WDR5a, AT4G13120, AT3G45070, AT3G06130, AT1G43883, IBS1, AT4G31350, PYD4, PPa3, AT3G61980, AT1G13360, AT5G39980, AT1G63770, AT3G16070, EC1.5, AT4G35910, GDH3, AT3G25700,
AT3G42148, AT3G24180, AT4G26095, MIR169b, AT5G11080, AT4G09950, HA5, AT5G48740, AT1G49700, UMAMIT47, CNGC19, AT4G32510, SWEET1, AT2G32240, AT2G45340, AT2G07806, SDE5, CPI1, RSZ21, AT1G33120, CYP704A1, SYN2, PAH1, AT2G11460, AT3G12545,
AT5G53905, UMAMIT17, ALDH10A8, AT1G18170, RSW10, CLV1, CDKB1;2, AT5G46090, LBO1, PEX3-1, AT4G21260, AT2G17460, F2KP, AT3G49730, AT3G42472, PTAC4, AT1G68960, AT1G34060, AT2G34020, PUR4, AT1G34041, CKB3, AT1G61050, AT5G19097, AT1G61200,
HCEF1, AT2G32640, AT3G58640, AT5G47540, ATCSLA09, Hop1, COR314-TM2, TOC1, EXPA8, AT1G10110, AT3G24530, AT3G07700, WAG1, AT3G49055, AT1G34050, TED3, AT1G19330, MAA3, TLP5, EMB3131, AT5G42591, AT2G32275, TIC, AT5G44065, UPS5,
CHUP1, ABCA7, AT2G21390, AT1G44790, AT3G11280, EXPA1, AT3G44428, AT4G17800, PAO4, CNGC15, AT4G18905, CYP71B34, AT2G22795, FLS2, SCPL32, AT4G13150, ABCF2, AT5G07675, AT2G39980, AT2G31860, AT1G33910, PRA1.B2, AT5G63150, CYP702A7P, APRL7,
MET18, AT3G13590, MIR167b, AT1G02260, GRF3, AT5G45715, AT3G43110, EMB1135, AT1G42420, AT3G60770, AT4G27435, AT5G07410, LIP1, ER, AT5G24460, AT4G01400, AT1G25480, PEN3, AT4G03505, AT5G61680, NAXT1, MS5, AT3G12590, AT1G32020, AT5G51180,
AT1G12660, AT3G15700, AT4G33905, AT1G79390, TIR1, AT3G47200, AT3G07890, HB-7, AT1G53200, NAT12, SDR3, MIR393a, AT1G16250, EDA40, HPL1, CK1, AT4G16610, AT1G33785, AT2G01275, XYLT, LRR XI-23, AT5G06420, KNATM, AT4G26980, TBL5,
ADR1-L2, MTO3, AT3G22968, NET1A, SPA2, AT3G57460, AT5G18407, AT5G29037, AT1G33500, AT5G18940, AT3G14470, VATG3, AT3G12450, emb1187, D6PK, AT4G38340, ERO1, AT4G04520, AT4G14305, LINC4, GNL1, AT3G61800, AT3G49520, AT4G18692, CDC27a,
CASP5, AT1G53820, AT5G23955, AT5G43550, WPP2, AOP1, AT5G55060, GLIP4, AT3G25670, AT1G47495, AT2G38550, SYNC1, HCF164, AT2G18860, PBC2, AT1G74456, MCM10, AT5G38690, TTL4, IQD25, AT2G32870, AT3G48980, AT3G43430, APTX, AT3G51720,
AT2G21440, AT4G09940, REM22, FBA5, AT3G18900, VPS15, MYC4, AT4G26255, SK5, AT4G19430, AT2G11851, AT3G32180, AT5G59850, emb1138, CHR34, AT1G19840, AT5G50990, AT2G16210, CHX25, DUR3, AT3G42390, bHLH121, CTF2A, AT1G79190, AT5G53570,
ABCB5, ROT4, AT1G08315, AGO10, AT3G17900, AT1G53030, AT1G52110, AT5G39350, AT5G26749, GAUT7, FYPP3, CYP76C3, AT2G38740, CBSX6, AT5G37420, AT1G76010, AT3G21810, HSL2, AT1G75150, AT1G35640, TRM11, PGL5, PAH2, AT4G34035, AT3G58410,
U2AF35B, MPK4, PUM5, AT5G44400, AT5G42310, AT3G02360, AT1G07080, AT1G50410, AT1G68600, AT3G30790, TS1, ETP1, SARD1, AT4G34380, CRY3, PUB13, AT5G07900, AT5G58680, AT2G37960, AT4G31070, AT2G44940, AT5G24240, AT5G61590, AT3G15800, AT1G16690,
AT5G63130, AT3G50170, APRL5, AT4G17998, CYP71A18, MEE25, AT5G06265, AT4G39780, SWEET10, AT5G23480, CYP89A3, AT5G15400, AT4G09970, AT1G03070, WEB1, AT5G63040, AT1G36763, AT4G02610, AT1G25230, AT3G02750, AT4G38900, AT1G49015, AT3G61490, AT3G53950, AT1G14430,
AT1G29830, AT4G08345, CPNIFS, AT5G36260, AT1G17400, AT2G38260, AT2G27140, ASY3, DUF9, AT3G06410, AHL18, AT1G42852, AT5G49640, NUDX14, SIB1, SUVH6, AT2G17110, AT5G47030, CPUORF47, AT1G26580, AT4G08598, AT1G27000, AT5G07740, HSF3, AT2G30270
